Cell type: Platelet, Blood vessel
Species: Homo sapiens
Database: CellMarker 2.0
Cell Ontology: CL:0000233
Papers: Characterization and Gene Expression Analysis of Serum-Derived Extracellular Vesicles in Primary Aldosteronism. Hypertension (Dallas, Tex. : 1979) 2019 (PMID 31230554)
Tissue: Blood vessel
Condition: normal

Marker genes (1):
- GP1BA (glycoprotein Ib platelet subunit alpha): experiment (PMID 31230554)
